Organism: Homo sapiens
Source: Human Phenotype Ontology gene annotations

Genes with this phenotype in their diseases (1):
- NDE1 (nudE neurodevelopment protein 1): Hydranencephaly (ORPHA:2177, frequent)

Further genes annotated to more specific terms (26):
- ABCC6 (ATP binding cassette subfamily C member 6)
- ATN1 (atrophin 1)
- CDON (cell adhesion associated, oncogene regulated)
- COL11A1 (collagen type XI alpha 1 chain)
- CRIPTO (cripto, EGF-CFC family member)
- DDR2 (discoidin domain receptor tyrosine kinase 2)
- DISP1 (dispatched RND transporter family member 1)
- DLL1 (delta like canonical Notch ligand 1)
- FGF8 (fibroblast growth factor 8)
- FGFR1 (fibroblast growth factor receptor 1)
- FOXH1 (forkhead box H1)
- GAS1 (growth arrest specific 1)
- GLI2 (GLI family zinc finger 2)
- NODAL (nodal growth differentiation factor)
- PLCH1 (phospholipase C eta 1)
- PTCH1 (patched 1)
- PTCH2 (patched 2)
- SHH (sonic hedgehog signaling molecule)
- SIX3 (SIX homeobox 3)
- SMC1A (structural maintenance of chromosomes 1A)
- STAG2 (STAG2 cohesin complex component)
- STIL (STIL centriolar assembly protein)
- SUFU (SUFU negative regulator of hedgehog signaling)
- TGIF1 (TGFB induced factor homeobox 1)
- ZIC2 (Zic family zinc finger 2)
- ZSWIM6 (zinc finger SWIM-type containing 6)

Phenotype: Abnormal dura mater morphology
An abnormality of the Dura mater.
Identifier: HP:0010652
Synonyms: Abnormality of the dura mater
Parent terms: is a Abnormal meningeal morphology
Child terms with annotated genes: Abnormality of the falx cerebri (26)
